E2f6 (E2F transcription factor 6)
Mus musculus, RegNetwork

Targets (24):
Chd8 Dnmt3b Kat8 L3mbtl2 Max Mcrs1 Mga Pelp1 Phc3 Prpf31 Rbbp5 Ring1 Rnf2 Rpa1 Rpa2 Rpa3 Ruvbl1 Rybp Senp3 Taf1 Taf4 Taf6 Taf7 Taf9
